Organism: Homo sapiens
Source: Harmonizome dataset PFOCR Pathway Figure Associations 2024
Set type: pathway
Association: protein-pathway associations extracted from figures in published literature
Measurement: association by literature curation

Genes (13):
IRAK1, IRAK2, IRAK4, IRF3, MAL, MYD88, TAB2, TAB3, TANK, TBK1, TLR4, TRAF3, TRAF6

Set: PMC2668232__F5
Principles in TLR signaling (Pathway Figure Optical Character Recognition, )
Study: PMC2668232
Link: https://pfocr.wikipathways.org/figures/PMC2668232__F5.html
